Organism: Gallus gallus
Source: miEAA, MirGeneDB node family precursor

microRNAs (7):
gga-mir-1620, gga-mir-1677, gga-mir-1720, gga-mir-1744, gga-mir-1784, gga-mir-1803, gga-mir-7463

microRNA set: Diapsida
